Organism: Homo sapiens
Source: Enrichr library ENCODE TF ChIP-seq 2015 (part 2 of 2)
Set type: target genes near binding peaks of a transcription factor in ChIP experiments
Resource: http://genome.ucsc.edu/ENCODE/downloads.html

Genes, continued:
RPS20, NDUFB11, LOC100127888, TLR6, SLC27A4, ZRANB2, PPIL4, RNF141, SOX2, ANKK1, HOXA10-HOXA9, SNX7, MS4A6E, ADAMTS7, ENTPD6, EP400, CASC2, LRRTM3, PAGR1, MYL9, NDUFB7, LOC158376, IRAG1-AS1, SLC6A17, NEK5,
MB, ROR2, RPS29, SEC31B, C1R, LOC100130581, TEDC1, CCR1, RPL29, TSC22D2, ZNF627, NEK1, PGBD2, TPGS2, ARHGAP30, LOC100505622, UBA6, KCTD6, SLC12A9, KDM3B, INTS15, CHLSN, TFEB, ORC2, TMBIM1,
KIF14, C1RL, MIR3925, C6orf147, CBLC, NUDT15, FCHO2, MIR589, FOXA1, ANKRD20A5P, GDF1, CACNA1S, ZFYVE16, ANK3, GULP1, ANGPT2, PBLD, SCRN2, THEM6, TCAM1P, SYT17, CFAP68, PLSCR3, LACTB2, FUT2BP,
FGF11, SLC30A5, CCDC163, LOC729609, CTCF, ACOT1, ZNF346, SPOCK1, RPP14, MRPL38, PDRG1, MMP17, NXPH3, CALCB, ZC3H12C, NME1, SNAI3, PARP16, ZDHHC8BP, LRP11, DET1, WIPF2, TREX1, SPATA41, ASB8,
USP15, ABCC10, TCP11, SIPA1, LOC254100, MLLT10P1, PTGS2, FEM1A, ASF1A, COXFA4L3, ALKBH8, ABT1, NUDT22, CCDC144CP, STXBP3, CRKL, UTP3, IGBP1, HELQ, CNEP1R1, DPY19L1, IL20, ISLR2, FBXO42, SLC35F3,
PGCKA1, TM2D3, HAX1, UTP6, PARL, MIR4784, HM13, FXYD7, VCF1, PXYLP1, LYRM4, LOC150776, PON3, KLC2, ZNF771, HAPLN1, ASB6, KRTCAP3, AGFG1, ANKRD36B, TRAF6, RNF123, EXT2, TCTN3, CDC42EP2,
HSD17B7, PES1, EEF2, H3-3A, DLL4, SACK1H, RP9P, ERBB3, THAP8, CPED1, LIMA1, P2RY2, NLE1, CEP135, LCN8, ZHX1-C8orf76, KIZ, PEAR1, FBXL13, JADE1, CATSPERG, STX10, NFATC4, GIT1, FAM162A,
EDEM2, LOC388630, LOC100506385, TMEM221, LAMC3, TMBIM4, BIRC3, KDF1, GOT2, NTS, LINC01465, APBA3, ANKRD20A4P, ZNF767P, PTBP3, CCDC175, TMEM141, IKZF2, ACHE, PDE4A, MOB1A, MPLKIP, KIFBP, HEBP2, ATXN7L3B,
RPL23AP82, LOC100505658, TMCO6, MRPL16, SCAMP1, WNT2B, MTX1, GADD45B, RPL36A, NDUFA6, MIR1322, NR2C1, MRPL58, MED23, HOOK2, LOC100506939, PDGFRA, FGF19, POMT2, CD8A, FLJ33065, DHTKD1, BANK1, NTRK2, RAC3,
ACAT1, ZEB1, MAFA, APEH, INSRR, UTP23, PRKAA1, HYAL2, KCNH1, DIP2B, NECAB2, CASKIN2, COMMD5, LOC283731, PPP4R1, RNF41, LOC100293516, CEP104, WNT7B, B3GAT2, TP53I3, ANKRD10, AP5S1, HS1BP3, FA2H,
DNAJB2, SETDB2, SNX10, FLJ25363, DGCR5, GGNBP1, DDX47, PTPRU, PIEZO1, LOC653486, KCTD14, NPR1, CCDC6, FGF1, GDNF, IFI6, MOB1B, CFAP157, LUC7L2, EXOG, KDELR1, RPS26, STEAP1B, LOC100287177, TRIM3,
CCDC87, U2AF2, CDK14, CCDC150, POU6F1, CITED2, SELL, MARCHF2, SNORD1C, NECTIN2, FOXA3, AQR, TRMO, TTLL11, CLIC4, FAM221A, SAE1, KGD4, PRELID1, TRA2B, CERCAM, NSMCE4A, CASP7, CTCFL, SNRPD1,
CCBE1, DTD1, PIN1, ADCY5, NEDD4, PLXNB3, CD300LG, AP2A2, ZNHIT2, DAZAP2, TRAPPC6A, CSF3, FOXD2-AS1, MELTF-AS1, ATP8B3, RGPD5, PLCL1, NXN, MAN2A2, MIR3185, IRF9, BRD7, USPL1, ACSM1, TSFM,
SNORA13, CSNK2A2, RPL10L, ABHD8, LOC286186, ANKRD46, TMC7, MIS18BP1, SNHG11, ARTN, EPDR1, PRR14L, MED17, TBX1, PTPRK, GLTP, CAB39L, COMMD2, BOLA3-DT, HLCS, NCKAP1, DNM1, LOC100132111, ADRA2A, CHRNB1,
RNF224, SNORA71D, AHSG, FAM47E-STBD1, CXADR, ZBTB33, STAG3L4, ADAM17, ZDHHC18, OXR1, MYH10, ZNF746, STRA13, GBX1, COL21A1, FHIP2A, TCF12, SLC39A13, SH3GL1, YBX2, CAPN1, ZC3H10, EFNB1, LOC730101, GUSBP4,
LPGAT1, HPS6, BCL7C, GPRIN1, PDE11A, PDSS2, LETM2, COG1, MAGEB2, PRR23B, UBE2Q1, ABHD3, ARHGEF12, MTMR9, KMO, COL1A1, KIF3A, PCDHA1, DNER, CFAP299, ARL8B, ZBTB34, CCDC107, ACBD4, CCDC71L,
MGAT4A, MIR3130-2, FAM241B, PHLDA2, ADAM15, STPG2, BACE1, SCG2, RILP, OR2L13, SNRK, HOMER3, PTPN9, NEURL3, HES3, CTSO, OXTR, P2RX4, NFE2L3, THRB, UBE2L6, PXN, DAPK2, DFFB, TP53I11,
SPEF2, CRH, LOC645431, LOC644246, CGB2, TNFSF12-TNFSF13, LOC100128076, AHCYL1, MAP3K20, FLJ44511, LOC100287042, FLT3LG, CST9, L3HYPDH, ZSWIM7, HACD1, LOC285501, CTDSP1, ATP5MJ, LOC100288069, KCNK5, EOLA2, GFI1B, MIR4323, TUBG1,
ARMCX5-GPRASP2, L2HGDH, DEF8, PCDHA11, SMPDL3B, LOC648691, ART1, ZNF761, NCOA4, LOC730102, SYCE3, CDC25B, FRK, STAMBP, MRPL41, MMACHC, ENKD1, STX16, DUSP11, NME1-NME2, PPM1J, CRACR2A, LINC00523, FBXL8, TNFRSF21,
ARSK, MTDH, HERC5, ATMIN, A2ML1, LYRM2, ADRM1, CGB1, SORT1, HOXC10, LRRC59, RXFP3, ODAD1, DENND4B, LIX1, DLX2, GRB2, RCOR2, NETO2, MRPL11, RRS1, CAV1, SCGB1C1, RAB11A, PCGF5,
AP5B1, RNF146, SPECC1, SOFU1, MYCNOS, RALGAPA1, MECR, OLFM2, RPL27, ARRDC3, CADPS2, NTMT1, CDC42SE1, TTC33, LIMD2, ARHGEF39, GATAD2B, ADAMTS16, PUS7L, SRM, SGCE, LOC440461, BHLHE23, IL6R, LPCAT3,
RAB8A, SRRM4, CCDC80, SOCS3, EFNA4, TIPARP-AS1, DRC12, CARMIL2, PFDN4, TSSK6, KCNT1, S100A9, SYS1-DBNDD2, KCNJ5-AS1, ADAMTS6, OLFML2A, C6orf89, DOP1A, CD80, RADIL, SH3KBP1, VESTAR, TLCD4-RWDD3, MAN2C1, NELFA,
SMIM5, ZC4H2, NUBP2, FRG1, CMC2, EGR1, MYO5B, SLC52A3, KHNYN, POLH, ATP12A, ELL3, UBE4B, PHAX, EIF1B, LPCAT4, SLC25A48, BICRA, MAP6D1, ALG13, FAM222A, ALCAM, PCDHB10, LOC729966, MAPK8IP3,
DDX6, CFLAR-AS1, IQGAP2, RPIA, PGAM1, PHTF2, KMT2E-AS1, CWC27, NAAA, LOC339524, MRPS30, HROB, YTHDC2, AP3M2, PPL, CASP2, TAS2R38, MLL4, MRPL4, CARNMT1, CENPN, VAV2, ZNF185, LRIG2, TLL2,
HSD3B7, DIAPH1, RGMA, PAFAH2, DGAT1, CD274, DECR1, GAB2, SLC25A37, ZMYM2, ANKS6, UBR2, SPIN1, CT45A1, NXPH4, USF2, CIMIP5, FABP5, SPO11, NOL9, FLNB, MIR942, COPS8, NCKIPSD, LRIF1,
CSTF3, CYREN, RAD51D, MIR4677, TMEM102, TNR, BMF, TMX4, SPTB, TAF1B, TNFAIP3, SLC4A8, MAP3K5, CHST11, RALGDS, HYCC2, ATP5MC2, PCGEM1, OS9, PPY, CFAP251, MAP2K7, FAM32A, MAPK14, CAPZA2,
TRIP10, SMPD2, SMTNL2, ARHGEF40, HIF1AN, TMOD4, ARHGEF17, HAPLN2, THAP2, RCAN2, MDP1, RAB3IP, DEF6, RCOR3, CENPA, FAM217B, TIPE2, LOC646938, SCGB2A1, GPRC5B, MYC, HYAL3, N4BP2, CCR10, RSPH6A,
NR6A1, C17orf78, DEPP1, WNK1, NMNAT1, LOC100652770, PXK, EOGT, CAB39, BRWD3, RABAC1, FLJ33534, CDK20, POU2F1, APOO, POLR3B, MREG, HEYL, CSDE1, KBTBD13, FMC1, KLHDC10, SYNPO2, TAF1C, CPNE3,
GABPB2, PRSS12, SFR1, TIMCC, B3GALT4, ZC3H7A, PTP4A2, ANXA7, SCARNA20, H2AC25, CCDC124, SPATA2L, PCYT2, MAGEA8, CALCA, LYL1, HAUS6, SLC9A7, SNAI2, FKBP3, RNF24, CASP6, ZNF219, MRPL23, MIR197,
PREP, STYK1, WDR41, CA14, ABHD18, PCDHA10, COL22A1, ABCA3, DTL, FYN, C3orf36, BTC, INTS8, SLC19A1, LOC439949, THRAP3, LOC100133445, ARK2N, RPL36, ALDH7A1, PLPP6, CCDC149, RABGGTA, LOC400752, E2F1,
PIM2, PUM2, MOB3A, NDUFB3, RP9, MIR4695, VTRNA2-1, YJU2, DENND6B, PCDHB3, NOL11, DNAH7, MICAL1, BLTP2, SCO2, RAB21, CSPP1, GRPR, KCTD15, PSMD13, RSPH3, INKA1, TMEM179B, ZNF833P, RAPGEF3,
BDH2, IFIH1, ZMYND10, SORL1, MORN4, NPR2, SPRY2, EPOR, LANCL2, CDH24, ASB16, LOC440900, ATL1, HIC1, ARL2-SNX15, TSEN54, GPR108, LOC100506649, IER2, NIP7, PCDHA13, TOLLIP, ZEB2, TWSG1, GCLM,
PLK2, POP5, KIRREL1, RIIAD1, SLC30A9, PCDH12, LOC100132352, SARS2, PCDHGA12, TSPAN6, ANKRD13B, CREB5, BPTF, PCDHGB1, XTBD1, RARS1, USP21, CMSS1, EIF5, LOC286190, CDIPT, LOC284009, NOD1, LOC100616668, TM7SF3,
CHPF, TEN1-CDK3, EPB41L4A, TIPARP, SSBP4, TBX21, PIGH, D2HGDH, DKK1, STOML1, WRAP53, SOS1, LOC148413, WNT1, SLC2A4, RASGEF1C, SLC35B1, NPM3, SUFU, OTUD3, LOC100506776, ANTXR1, SPAG1, CYB561, CDC42BPG,
CLGN, PPIL6, SMOC1, RBL1, PSMG2, KIF9-AS1, EI24, MZT2A, GGT7, TLCD1, YKT6, CCL1, HGFAC, GCH1, CCDC184, IGFBP4, OSGEPL1, TRAPPC12, TMED1, DAGLA, SCAF11, ITGB3, DUSP18, TNIP3, ESYT1,
CDC20B, RHOT2, RABEP1, CXCR1, TOR2A, RNF216, CCL27, CLUL1, PRPF40A, CD24, MIR3130-1, LOC100131138, RPP40, IZUMO4, DCTN1, TEX261, DCUN1D4, FZD5, MAPKAPK3, CCPG1, TMPO, HOXA5, UBFD1, WNT11, GPSM2,
IRAK4, UBXN4, ROR1, SAMD10, KIFC2, MYH7B, CFAP276, EPRS1, PRDM8, ANKLE1, STARD10, ACTL8, TFIP11, NPBWR1, MRPS12, LIN7B, CAMK1D, EVPL, KCNB1, COL8A2, ISG20, VPS36, FAM225A, KIAA0513, STX3,
RPL39L, FRMD3, FTCDNL1, LAMC2, XXYLT1, AGAP2, MARCHF9, SCAF8, SUPT7L, VPS25, ACKR3, GAA, PCDHB9, SLC43A2, ANXA2P2, REPS1, PATZ1, IGF2, FGFR4, SLC6A6, MGC14436, TPTE2P1, B3GLCT, ZNF25, PPP6C,
LOC100272228, EDAR, RPL5, DIRC3, LENG1, LOC389634, PRAME, ZNF142, LRP10, LOC388906, CDC37, LINC00240, PCDHA2, SPOCD1, DEK, GSTP1, LRRC42, MYCN, LOC440117, SLC9A5, RNF215, ARFGAP2, SWAP70, WDR6, PCDHA8,
CATIP, ATAD2B, AHNAK2, SLCO3A1, ZNF280C, CAPN5, ARMCX5, PKN1, UBE2Q2P1, GIMAP8, SIRT4, UQCRC1, DNLZ, GALNT14, C16orf86, NUDT3, KIAA1328, EPHX1, CCDC144BP, ADSS2, RSBN1L, FLJ45983, FERMT3, PCDHGB2, ITPK1,
CAMLG, TMEM230, SLC25A5-AS1, RALGAPB, NFASC, CEP120, ADGRG6, EPC1, PABPC4, SMNDC1, SPIRE1, CXorf58, SMCO4, UTP25, MIF4GD, GUCY2EP, ALPL, PLK1, PCNX1, MIR4672, RPL36AL, OLFML3, TTC7B, MIR3678, ZCCHC4,
TNIP2, BTBD7, STAT6, ALAD, ANKRD2, PCDHAC1, NDUFAF6, KRT20, SCN5A, SAA3P, PPP2CB, DUSP23, HBQ1, HIBCH, CYB5A, SREK1IP1, TPST1, MGC16275, SLC25A51, PRKCH, EIF3G, PCDHGA1, FAM225B, TERC, ANKRD53,
AK9, LOC100506068, CARMIL1, SOCS2, XYLB, DCLRE1B, COG3, ST18, LPAR1, FAT1, PARM1, OMA1, CHAC2, SNX16, GPR142, ICAM1, KIAA1549L, PSMD6, CILK1, HECW2, GRIK4, CXCL12, MARCHF3, LDAF1, SLC29A3,
PIR, RGPD8, NRG2, SMIM13, MPZL2, B4GALNT1, LOC144481, CPNE7, CDKL4, TMT1B, DTX4, PIGV, M1AP, BBS5, PLRG1, TYSND1, PLA2G4F, KIF22, STRADB, CALHM2, DNAAF9, BCR, LOC63930, MAP1LC3C, AOC2,
TMEM63A, NANOS2, TMEM106A, CEBPB, TRAM1, PLA2G1B, ITM2C, TAMM41, ARHGEF2, MYG1, IKBKE, SARAF, RNF144A, ODAD4, ELFN2, PARP3, MAP3K6, AGO1, POLR3G, TFAM, LOC100128164, HDAC10, ATP7A, PANK2, CXCL2,
ROCK1P1, YLPM1, NDUFAF4, WBP2, STX8, DHRS3, MKNK2, SRSF3, MRPS2, RMI1, PRDX5, CCZ1, TDRKH, C12orf42, CD300LB, TLR10, CNOT4, SYNRG, ZNRD2, KLK10, RFFL, LOC100288198, BACC1, SLC30A1, PKHD1,
FAM199X, SPACDR, SEC61A2, MIR184, DNAJC11, ISG20L2, DOC2GP, HNRNPUL1, MARK2, ZC3H12D, SRGAP1, TOMM6, ZNF341, SECISBP2L, OPTN, TMEM260, LOC100289211, CA13, RAB14, PIK3IP1, CITED4, PSG6, RHOF, NEK8, NT5DC1,
IDH1, LOC100499194, LINC00254, DDX21, NDST3, ACE, PSMF1, SUGT1P3, RFT1, AMIGO3, MIR1225, CHD9, S1PR1, ZNF559-ZNF177, DCTPP1, GGACT, UBL7, MEGF8, DMC1, RAB2B, TMEM52, SDHAP3, TBC1D21, TLR5, ACVR1C,
FAM124A, KAT2B, NUS1, RGL1, TMEM51, COG2, ACP2, GPR3, MCTS2, NPPC, ZNF814, PARP1, TP53BP1, CHMP5, COL14A1, NCK1, PCP4, PCDHB11, PPP1CA, IL1RAP, KATNBL1, PDGFRL, TMEM219, SRSF4, CCDC110,
OPN5, CATSPERD, MCF2L, FADS1, NOB1, FLJ40852, TMCO1, NECAP2, CALB2, CDRT15P3, POLR3E, AP4B1, SDHA, MIR1247, ZDHHC5, RBM10, PINK1, IL6, TMEM18, CIMIP2C, DDOST, ATOSB, RINT1, CLTB, FAM234A,
RND3, NMUR1, ECHDC2, CT62, MARCHF7, APBA1, EXOC5, GPATCH4, TNFRSF13C, MAPK1IP1L, CARINH, EME2, LOC100132273, RETREG2, ARMC5, TBC1D14, COL1A2, PTPN14, LSM11, DHX8, MIR4253, ABHD5, VTA1, GALNT4, CNOT11,
MTNAP1, B3GALNT2, METTL21A, PEX5, ASAP3, CNPY1, UST, BCL2L1, SLC9A1, TMEM161A, MYO18A, KCTD12, EGR2, MICAL2, IGFBP3, PLGRKT, VPS37D, COQ10B, SPTSSB, TONSL, ST3GAL5, PCDHGA11, ATP6V1G2, AMHR2, CCDC142,
TMEM242, TTPAL, CAPNS1, BEST1, LOC386597, CELF5, AFMID, NUDT8, ZNF815P, P2RY13, GAPVD1, FAM133B, LOC730668, ADORA2B, VPS8, DYRK3, PSMB7, NOP10, LRWD1, TAS1R1, SPATA17, REXO2, ALDH5A1, ERMN, HAUS7,
KLHL22, MCM3, TTC31, UCHL3, ADRA1D, TBC1D4, LOC440356, GOSR1, WRNIP1, TMEM114, GPCPD1, ABI1, WFDC10A, RPL10A, MIR100HG, LOC100630918, GPAT4, BYSL, RTN4R, PAIP1, MTRES1, ANKRD18A, RNF207, SNX19, CFAP184,
API5, RSF1, LOC100289561, HSBP1L1, GALK1, SIK1, DHX34, ROM1, STMP1, H2AZ2, LRRC4C, LOC338739, GBA1LP, FANCI, LOC100268168, AQP3, PCDHGB7, LINC02716, MIR3960, KCNK15, POMK, RMDN1, DIPK1A, KCNQ3, ADPRS,
ANXA5, RPS19, INPP4B, LINC02908, CEP126, AFDN-DT, BPNT1, UPK2, TOMM40L, MYCL, LOC728084, MIR2861, RNF216P1, KIF20B, TM4SF18, SLC2A13, TMEM272, EPPIN-WFDC6, SLC25A18, LOC153684, FBXO6, NUDT17, LOC100505795, BBS12, LRFN2,
NCBP3, CARM1, ANKRD31, TAB1, ODAD3, WNT7A, FDX1, DYNC1LI2, ARHGAP42, IFT46, SLC26A10P, THOC5, SEPT5-GP1BB, EEF1A2, CAMK2D, CENPS, SFN, FLVCR2, BNIP1, CTR9, TDRD12, VIP, GTF2F1, CPEB3, LOC100130950,
CES3, DBNDD1, TRAPPC5, WFDC9, ATP6V0CP3, LOC375295, TIMP2, LIN54, NFU1, ARL4A, MIR1281, CD55, MIR449C, CABP1, MND1, CREM, RHCG, MMP10, EARS2, CISD3, EXD3, SLC25A22, PMPCB, GHR, CTXN1,
MIR130A, SLC44A3, LYRM9, TDRD7, ADAT1, CDK17, LCOR, NHLRC1, SLC39A1, FAM111A, LOXL1, HACL1, EFHD1, ZNF3, NDUFC1, ACOT11, ZBP1, NUP43, FBXO28, PIP5K1C, LOC100130890, ANKRD20A3P, EEIG2, MIR3939, DHRS7,
TCN2, PPP6R2, DDX23, SYNJ2, NSMCE1, COXFA4L2, CRYZ, ELMO3, RRP1, SLC16A9, ZNF607, MIR449A, SLC36A1, VTI1A, RPP25L, TTC9B, WDR25, ZAR1L, LRCH1, FAM171A1, CUX1, R3HCC1, LOC285548, BTBD18, CASTOR1,
SERPINE2, MRPL17, PSMD3, GDF5, RBM46, EMID1, SMIM12, NOTUM, ANKRD18DP, MRPL34, HYCC1, FAM89B, FOXA2, WDR19, SRF, SRXN1, STEAP2, LOC158572, SLC31A2, CFAP69, CXCL3, CDK2AP2, POPDC3, APMAP, INSL6,
SYNM, PRKAB1, TRPC4AP, LOC100506866, CC2D1B, MIR1245A, GTPBP10, LEO1, MAP2, STK10, AAA1, GHRLOS, LOC283194, ULK3, APOB, RBM39, IRGM, MYL12A, LOC339505, PRAC1, BOLL, SPATA20, AXIN1, FRG1BP

Gene list: CTCF HCT116 hg19
